positive regulation of ribosomal small subunit export from nucleus
Gallus gallus, Gene Ontology annotations

Any process that activates or increases the frequency, rate or extent of ribosomal small subunit export from nucleus.

Identifier: GO:2000208
Synonyms: positive regulation of ribosomal small subunit export from cell nucleus; positive regulation of ribosomal small subunit export out of nucleus; positive regulation of ribosomal small subunit transport from nucleus to cytoplasm; positive regulation of ribosomal small subunit-nucleus export
Parent terms: is a positive regulation of ribosomal subunit export from nucleus; is a regulation of ribosomal small subunit export from nucleus
Regulates: positively regulates ribosomal small subunit export from nucleus
Aspect: biological process
Evidence codes: IEA electronic annotation

Genes annotated directly (1):
- RIOK2 (RIO kinase 2): involved in, IEA
